Cell type: lumbar dorsal root ganglion Nav1.7 neuron, peripheral nervous system
Species: Homo sapiens
Database: Human Reference Atlas ASCT+B tables
Located in: Lumbar dorsal root ganglion
Organ: peripheral nervous system
References: Chang (2018) http://dx.doi.org/10.1007/s12264-017-0132-3; Http://dx.doi.org/10.1007/s12264-017-0132-3; Waxman (2014) http://dx.doi.org/10.1038/nn.3602; http://dx.doi.org/10.1038/nn.3602; Li (2018) https://doi.org/10.1523/JNEUROSCI.0899-17.2017

Protein markers (1):
- SCN9A (sodium voltage-gated channel alpha subunit 9)
